Curated Gene Ontology annotations of one organism
Evidence codes: ISS sequence or structural similarity

DNA binding, bending (molecular function, GO:0008301)
- N322_05614 (High mobility group protein B3): enables, ISS
- N322_11973 (HMG box domain-containing protein): enables, ISS

DNA-binding transcription factor binding (molecular function, GO:0140297)
- N322_03051 (c-SKI SMAD4-binding domain-containing protein): enables, ISS

G protein-coupled photoreceptor activity (molecular function, GO:0008020)
- N322_06870 (G-protein coupled receptors family 1 profile domain-containing protein): enables, ISS

alpha-actinin binding (molecular function, GO:0051393)
- N322_02762 (Alpha-actinin-1): enables, ISS

bubble DNA binding (molecular function, GO:0000405)
- N322_11973: enables, ISS

calcium ion binding (molecular function, GO:0005509)
- N322_07395 (Troponin C, slow skeletal and cardiac muscles): enables, ISS

choline O-acetyltransferase activity (molecular function, GO:0004102)
- N322_11073 (Choline O-acetyltransferase): enables, ISS

four-way junction DNA binding (molecular function, GO:0000400)
- N322_05614: enables, ISS
- N322_11973: enables, ISS

non-sequence-specific DNA binding, bending (molecular function, GO:0044378)
- N322_11973: enables, ISS

protein domain specific binding (molecular function, GO:0019904)
- N322_03051: enables, ISS

protein homodimerization activity (molecular function, GO:0042803)
- N322_02762: enables, ISS
- N322_03051: enables, ISS

sequence-specific DNA binding (molecular function, GO:0043565)
- N322_03051: enables, ISS

supercoiled DNA binding (molecular function, GO:0097100)
- N322_11973: enables, ISS

tyrosine 3-monooxygenase activity (molecular function, GO:0004511)
- N322_03643 (Tyrosine 3-monooxygenase): enables, ISS

vinculin binding (molecular function, GO:0017166)
- N322_02762: enables, ISS
- N322_02471 (Paxillin): enables, ISS

DNA geometric change (biological process, GO:0032392)
- N322_05614: involved in, ISS
- N322_11973: involved in, ISS

absorption of visible light (biological process, GO:0016038)
- N322_04974 (Rhodopsin): involved in, ISS

activation of GTPase activity (biological process, GO:0090630)
- N322_08573 (Syndecan): involved in, ISS

cellular response to light stimulus (biological process, GO:0071482)
- N322_06870: involved in, ISS

chondrocyte development (biological process, GO:0002063)
- N322_00963 (receptor protein serine/threonine kinase): involved in, ISS

courtship behavior (biological process, GO:0007619)
- N322_03643: involved in, ISS

endochondral bone morphogenesis (biological process, GO:0060350)
- N322_00963: involved in, ISS
- N322_04306 (Bone morphogenetic protein receptor type-2): involved in, ISS

epithelial to mesenchymal transition involved in endocardial cushion formation (biological process, GO:0003198)
- N322_04326 (Ribosome receptor lysine/proline rich domain-containing protein): involved in, ISS

grooming behavior (biological process, GO:0007625)
- N322_03643: involved in, ISS

light absorption (biological process, GO:0016037)
- N322_04974: involved in, ISS

negative regulation of DNA-templated transcription (biological process, GO:0045892)
- N322_03051: involved in, ISS

negative regulation of appetite (biological process, GO:0032099)
- N322_01486 (Glucagon / GIP / secretin / VIP family domain-containing protein): involved in, ISS

negative regulation of chondrocyte proliferation (biological process, GO:1902731)
- N322_00963: involved in, ISS

negative regulation of insulin secretion (biological process, GO:0046676)
- N322_12734 (Insulin-like domain-containing protein): involved in, ISS

negative regulation of satellite cell differentiation (biological process, GO:1902725)
- N322_08573: involved in, ISS
- N322_06228 (Glypican-1): involved in, ISS

negative regulation of skeletal muscle satellite cell proliferation (biological process, GO:1902723)
- N322_08573: involved in, ISS
- N322_06228: involved in, ISS

phototransduction, visible light (biological process, GO:0007603)
- N322_06870: involved in, ISS

positive regulation of cartilage development (biological process, GO:0061036)
- N322_00963: involved in, ISS
- N322_04306: involved in, ISS

positive regulation of peptide hormone secretion (biological process, GO:0090277)
- N322_12734: involved in, ISS

positive regulation of protein catabolic process (biological process, GO:0045732)
- N322_12734: involved in, ISS

positive regulation of protein localization to plasma membrane (biological process, GO:1903078)
- N322_08573: involved in, ISS

positive regulation of protein tyrosine kinase activity (biological process, GO:0061098)
- N322_08573: involved in, ISS

positive regulation of skeletal muscle satellite cell differentiation (biological process, GO:1902726)
- N322_06228: involved in, ISS

positive regulation of skeletal muscle satellite cell proliferation (biological process, GO:1902724)
- N322_06228: involved in, ISS

proteoglycan biosynthetic process (biological process, GO:0030166)
- N322_00963: involved in, ISS
- N322_04306: involved in, ISS

regulation of protein localization to plasma membrane (biological process, GO:1903076)
- N322_08573: involved in, ISS

response to dexamethasone (biological process, GO:0071548)
- N322_09326 (Solute carrier family 2, facilitated glucose transporter member 1): involved in, ISS (occurs in myoblast)

response to growth hormone (biological process, GO:0060416)
- N322_03643: involved in, ISS (occurs in brain)
- N322_11073: involved in, ISS (occurs in cholinergic neuron; occurs in spinal cord)

response to insulin (biological process, GO:0032868)
- N322_09326: involved in, ISS (occurs in myoblast)

response to insulin-like growth factor stimulus (biological process, GO:1990418)
- N322_12734: involved in, ISS

sarcomere organization (biological process, GO:0045214)
- N322_02762: involved in, ISS (occurs in skeletal muscle myoblast)

skeletal muscle fiber development (biological process, GO:0048741)
- N322_02762: involved in, ISS (occurs in skeletal muscle myoblast)

skeletal muscle satellite cell migration (biological process, GO:1902766)
- N322_08573: involved in, ISS
- N322_06819 (Rho-related GTP-binding protein RhoC): involved in, ISS
- N322_08526 (Transforming protein RhoA): involved in, ISS

social behavior (biological process, GO:0035176)
- N322_03643: involved in, ISS

vocalization behavior (biological process, GO:0071625)
- N322_03643: involved in, ISS

wound healing, spreading of cells (biological process, GO:0044319)
- N322_08573: involved in, ISS
- N322_06819: involved in, ISS
- N322_08526: involved in, ISS

axon (cellular component, GO:0030424)
- N322_06870: located in, ISS

bicellular tight junction (cellular component, GO:0005923)
- N322_02762: located in, ISS

cell leading edge (cellular component, GO:0031252)
- N322_02762: located in, ISS
- N322_09572 (Cysteine and glycine-rich protein 1): located in, ISS

cytoplasm (cellular component, GO:0005737)
- N322_03643: located in, ISS (part of adrenal medulla)
- N322_09572: located in, ISS
- N322_01698 (Eukaryotic translation initiation factor 2 subunit 1): located in, ISS

dense body (cellular component, GO:0097433)
- N322_02762: located in, ISS

extracellular region (cellular component, GO:0005576)
- N322_04473 (Thyroglobulin type-1 domain-containing protein): located in, ISS
- N322_04326: located in, ISS

focal adhesion (cellular component, GO:0005925)
- N322_02762: located in, ISS
- N322_02471: located in, ISS
- N322_09572: located in, ISS

inner dense plaque of desmosome (cellular component, GO:0090637)
- N322_02762: located in, ISS

lamellipodium (cellular component, GO:0030027)
- N322_02762: located in, ISS

lateral plasma membrane (cellular component, GO:0016328)
- N322_02762: located in, ISS

nucleus (cellular component, GO:0005634)
- N322_03051: located in, ISS

outer dense plaque of desmosome (cellular component, GO:0090636)
- N322_02762: located in, ISS

perikaryon (cellular component, GO:0043204)
- N322_06870: located in, ISS

perinuclear region of cytoplasm (cellular component, GO:0048471)
- N322_04326: located in, ISS

plasma membrane (cellular component, GO:0005886)
- N322_04256 (Protein kinase C alpha type): located in, ISS
- N322_02471: located in, ISS
- N322_08225 (Actin, cytoplasmic type 5): located in, ISS

sarcolemma (cellular component, GO:0042383)
- N322_02762: located in, ISS

secretory granule (cellular component, GO:0030141)
- N322_04326: located in, ISS

smooth muscle dense body (cellular component, GO:0030486)
- N322_02762: located in, ISS

stress fiber (cellular component, GO:0001725)
- N322_02762: located in, ISS
- N322_02471: located in, ISS
- N322_09572: located in, ISS

terminal web (cellular component, GO:1990357)
- N322_02762: located in, ISS

transcription regulator complex (cellular component, GO:0005667)
- N322_03051: part of, ISS

zonula adherens (cellular component, GO:0005915)
- N322_02762: located in, ISS

Organism: Cariama cristata
